# WP_NANOPARTICLE_MEDIATED_ACTIVATION_OF_RECEPTOR_SIGNALING

Organism: Homo sapiens
Source: MSigDB 2026.2.Hs, WikiPathways

Nanoparticle mediated activation of receptor signaling

Members (28):
- AKT3 (AKT serine/threonine kinase 3)
- AREG (amphiregulin)
- COL1A1 (collagen type I alpha 1 chain)
- EGFR (epidermal growth factor receptor)
- FN1 (fibronectin 1)
- GRB2 (growth factor receptor bound protein 2)
- HRAS (HRas proto-oncogene, GTPase)
- ITGA1 (integrin subunit alpha 1)
- ITGB1 (integrin subunit beta 1)
- KRAS (KRas proto-oncogene, GTPase)
- MAP2K1 (mitogen-activated protein kinase kinase 1)
- MAP2K2 (mitogen-activated protein kinase kinase 2)
- MAPK1 (mitogen-activated protein kinase 1)
- MAPK10 (mitogen-activated protein kinase 10)
- MAPK11 (mitogen-activated protein kinase 11)
- MAPK12 (mitogen-activated protein kinase 12)
- MAPK13 (mitogen-activated protein kinase 13)
- MAPK14 (mitogen-activated protein kinase 14)
- MAPK8 (mitogen-activated protein kinase 8)
- MAPK9 (mitogen-activated protein kinase 9)
- NRAS (NRAS proto-oncogene, GTPase)
- PIK3CD (phosphatidylinositol-4,5-bisphosphate 3-kinase catalytic subunit delta)
- PTK2 (protein tyrosine kinase 2)
- PXN (paxillin)
- RAF1 (Raf-1 proto-oncogene, serine/threonine kinase)
- SOS1 (SOS Ras/Rac guanine nucleotide exchange factor 1)
- SRC (SRC proto-oncogene, non-receptor tyrosine kinase)
- TLN1 (talin 1)

Exact source: WP2643
